Cell type: L2/3 intratelencephalic projecting glutamatergic neuron, allen brain
Species: Homo sapiens
Database: Human Reference Atlas ASCT+B tables
Organ: allen brain

Gene markers (33):
AC008696.2 AC093607.1 AC110014.1 AC110614.1 AC111006.1 AC124290.1 ACVR1C ADAMTS3 AJ009632.2 AL136441.1 ANO2 AP000331.1 BMPR1B CNGB1 COL5A2 ITGA4 LINC00326 LINC00507 LINC01117 LINC01572 LINC02296 LINC02306 LINC02444 LINC02552 LIPC
MFGE8 MOXD1 ONECUT2 PALMD PDGFD RORB SV2C TXK
